# endoplasmic reticulum morphology: abnormal (sirolimus)

Organism: Saccharomyces cerevisiae S288C
Source: Saccharomyces Genome Database phenotype annotations

Genes whose perturbation gives this phenotype (1):
- ATG40 (Atg40p): null, classical genetics, nitrogen starvation mimicked by rapamycin treatment, cortical ER is more densely reticulated than in wild type PMID:26040717

Parent terms: is a endoplasmic reticulum morphology: abnormal
